Organism: Drosophila melanogaster
Source: FlyEnrichr library GO Molecular Function 2018
Set type: genes annotated to a Gene Ontology molecular function

Genes (54):
- bmm (brummer)
- CG10116 (uncharacterized protein)
- CG10357 (uncharacterized protein)
- CG11029 (uncharacterized protein)
- CG11406 (uncharacterized protein)
- CG11598 (uncharacterized protein)
- CG11600 (uncharacterized protein)
- CG11608 (uncharacterized protein)
- CG13282 (uncharacterized protein)
- CG14034 (uncharacterized protein)
- CG17097 (uncharacterized protein)
- CG17191 (uncharacterized protein)
- CG17192 (uncharacterized protein)
- CG18284 (uncharacterized protein)
- CG18301 (uncharacterized protein)
- CG18302 (uncharacterized protein)
- CG18530 (uncharacterized protein)
- CG1986 (uncharacterized protein)
- CG2772 (uncharacterized protein)
- CG31089 (uncharacterized protein)
- CG31091 (uncharacterized protein)
- CG31272 (uncharacterized protein)
- CG31871 (uncharacterized protein)
- CG31872 (uncharacterized protein)
- CG34447 (uncharacterized protein)
- CG34448 (uncharacterized protein)
- CG3635 (uncharacterized protein)
- CG4267 (uncharacterized protein)
- CG4582 (uncharacterized protein)
- CG5162 (uncharacterized protein)
- CG5665 (uncharacterized protein)
- CG5966 (uncharacterized protein)
- CG6271 (uncharacterized protein)
- CG6277 (uncharacterized protein)
- CG6283 (uncharacterized protein)
- CG6295 (uncharacterized protein)
- CG6296 (uncharacterized protein)
- CG6472 (uncharacterized protein)
- CG6675 (uncharacterized protein)
- CG6753 (uncharacterized protein)
- CG6847 (uncharacterized protein)
- CG7329 (uncharacterized protein)
- CG7365 (uncharacterized protein)
- CG7367 (uncharacterized protein)
- CG8093 (uncharacterized protein)
- dob (doppelganger von brummer)
- Hydr1 (alpha/beta hydrolase 1)
- Hydr2 (alpha/beta hydrolase2)
- Lip1 (Lipase 1)
- Lip2 (Lipase 2)
- Lip3 (Lipase 3)
- Lip4 (Lipase 4)
- mag (magro)
- PAPLA1 (Phosphatidic Acid Phospholipase A1)

Gene list: lipase activity (GO:0016298)
